Organism: Homo sapiens
Source: Harmonizome dataset Pathway Commons Protein-Protein Interactions
Set type: interacting protein
Association: protein-protein associations from low-throughput or high-throughput protein-protein interaction data
Measurement: association by data aggregation

Genes (17):
- APC2 (APC regulator of Wnt signaling pathway 2)
- AURKA (aurora kinase A)
- AURKB (aurora kinase B)
- CLASP1 (cytoplasmic linker associated protein 1)
- CLIP1 (CAP-Gly domain containing linker protein 1)
- DBN1 (drebrin 1)
- JUN (Jun proto-oncogene, AP-1 transcription factor subunit)
- LMO2 (LIM domain only 2)
- MAPRE2 (microtubule associated protein RP/EB family member 2)
- NRF1 (nuclear respiratory factor 1)
- PSMA1 (proteasome 20S subunit alpha 1)
- RAB1A (RAB1A, member RAS oncogene family)
- SIAH1 (siah E3 ubiquitin protein ligase 1)
- SLC25A10 (solute carrier family 25 member 10)
- SPTAN1 (spectrin alpha, non-erythrocytic 1)
- TROAP (trophinin associated protein)
- UBC (ubiquitin C)

Gene set: MAPRE3
microtubule-associated protein, RP/EB family, member 3. The protein encoded by this gene is a member of the RP/EB family of genes. The protein localizes to the cytoplasmic microtubule network and binds APCL, a homolog of the adenomatous polyposis coli tumor suppressor gene. [provided by RefSeq, Jul 2008] (NCBI Entrez Gene Database, 22924)
Link: http://www.ncbi.nlm.nih.gov/gene/22924
